# inner ear morphogenesis (GO:0042472)

Organism: Homo sapiens
Source: miEAA, GO Annotations indirect mature

microRNAs (312):
hsa-miR-320a-3p, hsa-miR-302b-5p, hsa-miR-125b-5p, hsa-miR-7106-5p, hsa-miR-338-5p, hsa-miR-4507, hsa-miR-6838-5p, hsa-miR-302c-5p, hsa-miR-765, hsa-miR-4677-5p, hsa-miR-548x-3p, hsa-miR-33a-5p, hsa-miR-4450, hsa-miR-6848-3p, hsa-miR-3689a-3p, hsa-miR-761, hsa-miR-8087, hsa-miR-1321, hsa-miR-6721-5p, hsa-miR-4476, hsa-miR-6799-5p, hsa-miR-129-1-3p, hsa-miR-92a-3p, hsa-miR-423-5p, hsa-miR-4524b-5p,
hsa-miR-1237-5p, hsa-miR-6077, hsa-miR-3162-3p, hsa-miR-4537, hsa-miR-4732-3p, hsa-miR-4756-5p, hsa-miR-155-5p, hsa-miR-4688, hsa-miR-6814-5p, hsa-miR-588, hsa-miR-3692-3p, hsa-miR-129-2-3p, hsa-miR-501-5p, hsa-miR-3606-3p, hsa-miR-758-5p, hsa-miR-548j-3p, hsa-miR-335-5p, hsa-miR-877-3p, hsa-miR-218-5p, hsa-miR-4731-3p, hsa-miR-3148, hsa-miR-1-3p, hsa-miR-10a-3p, hsa-miR-4701-5p, hsa-miR-146a-5p,
hsa-miR-513a-3p, hsa-miR-454-3p, hsa-miR-548h-3p, hsa-miR-3960, hsa-miR-4649-5p, hsa-miR-4467, hsa-miR-7150, hsa-miR-1233-5p, hsa-miR-1246, hsa-miR-26b-5p, hsa-miR-4779, hsa-miR-301a-5p, hsa-miR-873-5p, hsa-miR-4782-3p, hsa-miR-1273h-5p, hsa-miR-149-3p, hsa-miR-15a-5p, hsa-miR-6735-5p, hsa-miR-22-3p, hsa-miR-548v, hsa-miR-6779-5p, hsa-miR-16-5p, hsa-miR-514a-3p, hsa-miR-219a-5p, hsa-miR-3184-5p,
hsa-miR-4301, hsa-miR-548am-3p, hsa-miR-4279, hsa-miR-345-3p, hsa-miR-3187-3p, hsa-miR-4667-5p, hsa-miR-195-5p, hsa-miR-615-3p, hsa-miR-324-5p, hsa-miR-9500, hsa-miR-548aq-3p, hsa-miR-4683, hsa-miR-4435, hsa-miR-500b-5p, hsa-miR-7159-3p, hsa-miR-30e-5p, hsa-miR-6867-3p, hsa-miR-532-3p, hsa-miR-6785-5p, hsa-miR-302d-5p, hsa-miR-9-3p, hsa-miR-1247-3p, hsa-miR-125b-2-3p, hsa-miR-5090, hsa-let-7b-5p,
hsa-miR-3143, hsa-miR-548bb-3p, hsa-miR-4700-5p, hsa-miR-6165, hsa-miR-6766-3p, hsa-miR-3529-3p, hsa-miR-711, hsa-miR-7849-3p, hsa-miR-4632-5p, hsa-miR-30b-5p, hsa-miR-1270, hsa-miR-1180-5p, hsa-miR-3667-3p, hsa-miR-4763-3p, hsa-miR-6775-5p, hsa-miR-885-3p, hsa-let-7e-5p, hsa-miR-15b-5p, hsa-miR-6839-3p, hsa-miR-6757-3p, hsa-miR-623, hsa-miR-548d-3p, hsa-miR-301b-5p, hsa-miR-3200-5p, hsa-miR-6750-5p,
hsa-miR-4488, hsa-miR-7110-3p, hsa-miR-140-5p, hsa-miR-140-3p, hsa-miR-8089, hsa-miR-484, hsa-miR-1322, hsa-miR-548c-3p, hsa-miR-6817-3p, hsa-miR-5187-3p, hsa-miR-3202, hsa-miR-1207-5p, hsa-miR-150-5p, hsa-miR-186-5p, hsa-miR-382-3p, hsa-miR-6754-5p, hsa-miR-513c-3p, hsa-miR-7113-3p, hsa-miR-580-5p, hsa-miR-6778-5p, hsa-miR-362-5p, hsa-miR-4441, hsa-miR-214-3p, hsa-miR-548ah-3p, hsa-miR-2052,
hsa-miR-19b-1-5p, hsa-miR-6129, hsa-miR-3619-5p, hsa-miR-4436b-3p, hsa-miR-7154-5p, hsa-miR-193b-3p, hsa-miR-3613-3p, hsa-miR-5589-5p, hsa-miR-6822-5p, hsa-miR-98-5p, hsa-miR-5186, hsa-miR-33b-5p, hsa-miR-324-3p, hsa-miR-4736, hsa-miR-3175, hsa-miR-221-3p, hsa-miR-6127, hsa-miR-4482-3p, hsa-miR-3689c, hsa-miR-222-3p, hsa-miR-4510, hsa-miR-3692-5p, hsa-miR-628-5p, hsa-miR-5187-5p, hsa-miR-548s,
hsa-miR-30d-5p, hsa-miR-145-5p, hsa-miR-6843-3p, hsa-miR-4424, hsa-miR-30b-3p, hsa-miR-1180-3p, hsa-miR-6734-3p, hsa-miR-4457, hsa-miR-548ae-3p, hsa-miR-3940-5p, hsa-miR-125a-5p, hsa-miR-8072, hsa-miR-486-3p, hsa-miR-7161-5p, hsa-miR-3921, hsa-miR-4801, hsa-miR-30a-5p, hsa-miR-646, hsa-miR-20a-3p, hsa-miR-759, hsa-miR-6130, hsa-miR-155-3p, hsa-miR-548aj-3p, hsa-miR-128-3p, hsa-miR-5189-3p,
hsa-miR-192-5p, hsa-miR-7114-3p, hsa-miR-4287, hsa-miR-8060, hsa-miR-514b-3p, hsa-miR-605-5p, hsa-miR-187-5p, hsa-miR-570-3p, hsa-miR-424-5p, hsa-miR-4469, hsa-miR-629-3p, hsa-miR-6797-5p, hsa-miR-4755-5p, hsa-miR-6820-5p, hsa-miR-4697-5p, hsa-miR-7843-5p, hsa-miR-4716-5p, hsa-miR-513b-5p, hsa-miR-6740-5p, hsa-miR-143-3p, hsa-miR-103a-3p, hsa-miR-497-5p, hsa-miR-3123, hsa-miR-4719, hsa-miR-6832-3p,
hsa-miR-664b-5p, hsa-miR-548z, hsa-miR-6780a-5p, hsa-miR-620, hsa-miR-129-5p, hsa-miR-8075, hsa-miR-3663-5p, hsa-miR-204-5p, hsa-miR-6827-5p, hsa-miR-487b-3p, hsa-miR-6743-5p, hsa-miR-4653-5p, hsa-miR-4695-3p, hsa-miR-433-3p, hsa-miR-193a-5p, hsa-miR-670-5p, hsa-miR-302f, hsa-miR-215-5p, hsa-miR-4733-5p, hsa-miR-6740-3p, hsa-miR-100-3p, hsa-miR-7156-5p, hsa-miR-345-5p, hsa-miR-199a-5p, hsa-miR-199b-5p,
hsa-miR-4766-5p, hsa-miR-6876-5p, hsa-miR-144-5p, hsa-miR-4273, hsa-miR-4728-5p, hsa-miR-8068, hsa-miR-584-5p, hsa-miR-4713-5p, hsa-miR-192-3p, hsa-miR-4760-3p, hsa-miR-3665, hsa-miR-4739, hsa-miR-5006-3p, hsa-miR-6739-3p, hsa-miR-6873-3p, hsa-miR-6857-5p, hsa-miR-2116-3p, hsa-miR-629-5p, hsa-miR-218-2-3p, hsa-miR-599, hsa-miR-432-5p, hsa-miR-503-5p, hsa-miR-296-3p, hsa-miR-146a-3p, hsa-miR-203a-3p,
hsa-miR-6729-5p, hsa-miR-8081, hsa-miR-544a, hsa-let-7i-5p, hsa-miR-6133, hsa-miR-1252-5p, hsa-miR-3156-3p, hsa-miR-2117, hsa-miR-4270, hsa-miR-146b-5p, hsa-miR-4668-3p, hsa-miR-8076, hsa-miR-4685-3p, hsa-miR-4781-3p, hsa-miR-4524a-5p, hsa-miR-744-5p, hsa-miR-3689b-3p, hsa-miR-6883-5p, hsa-miR-6805-5p, hsa-miR-185-5p, hsa-miR-30c-5p, hsa-miR-6131, hsa-miR-2277-5p, hsa-miR-15b-3p, hsa-miR-766-5p,
hsa-miR-4731-5p, hsa-miR-511-5p, hsa-miR-548ac, hsa-miR-6879-5p, hsa-miR-197-3p, hsa-miR-6728-3p, hsa-miR-4319, hsa-miR-1264, hsa-miR-4446-5p, hsa-miR-548u, hsa-miR-1249-5p, hsa-miR-4755-3p
